Set: Clayton-Smith Donnai syndrome
Species: Homo sapiens
Database: Enrichr library Rare Diseases AutoRIF Gene Lists
Set type: genes associated with a disease
Resource: https://amp.pharm.mssm.edu/geneshot/

Genes (21):
ANKRD11, ASH1L, CKAP2, CKAP2L, ESPL1, EZH2, FRY, HDAC8, KAT6B, KDM5B, KMT2B, KMT2C, KMT5B, NAV1, NIPBL, RAD21, SCN1A, SMC1A, SMC3, TWIST1, ZEB2
